Organism: Homo sapiens
Source: Enrichr library Jensen COMPARTMENTS
Set type: proteins located in a subcellular compartment
Resource: http://compartments.jensenlab.org/

Genes (75):
- ADCY3 (adenylate cyclase 3)
- AMER1 (APC membrane recruitment protein 1)
- APEX1 (apurinic/apyrimidinic endodeoxyribonuclease 1)
- ASH1L (ASH1 like histone lysine methyltransferase)
- BAG3 (BAG cochaperone 3)
- BCAR1 (BCAR1 scaffold protein, Cas family member)
- BLVRA (biliverdin reductase A)
- CA5B (carbonic anhydrase 5B)
- CCT3 (chaperonin containing TCP1 subunit 3)
- CDSN (corneodesmosin)
- CEBPA (CCAAT enhancer binding protein alpha)
- CFD (complement factor D)
- CNN1 (calponin 1)
- DNA2 (DNA replication helicase/nuclease 2)
- EDNRA (endothelin receptor type A)
- EDNRB (endothelin receptor type B)
- EXO1 (exonuclease 1)
- FES (FES proto-oncogene, tyrosine kinase)
- FOXN1 (forkhead box N1)
- FUS (FUS DNA/RNA binding protein)
- GAMT (guanidinoacetate N-methyltransferase)
- GJA5 (gap junction protein alpha 5)
- GJB2 (gap junction protein beta 2)
- GJB3 (gap junction protein beta 3)
- GJB6 (gap junction protein beta 6)
- HCK (HCK proto-oncogene, Src family tyrosine kinase)
- HSPA9 (heat shock protein family A (Hsp70) member 9)
- HSPB8 (heat shock protein family B (small) member 8)
- ISL1 (ISL LIM homeobox 1)
- KCNA5 (potassium voltage-gated channel subfamily A member 5)
- KCNH2 (potassium voltage-gated channel subfamily H member 2)
- KCNJ10 (potassium inwardly rectifying channel subfamily J member 10)
- KCNJ2 (potassium inwardly rectifying channel subfamily J member 2)
- KIF1A (kinesin family member 1A)
- KIF5B (kinesin family member 5B)
- LIPI (lipase I)
- LSS (lanosterol synthase)
- MACROD2 (mono-ADP ribosylhydrolase 2)
- MALAT1 (metastasis associated lung adenocarcinoma transcript 1)
- MB (myoglobin)
- NAV1 (neuron navigator 1)
- NCOR1 (nuclear receptor corepressor 1)
- NEAT1 (nuclear paraspeckle assembly transcript 1)
- NKX2-1 (NK2 homeobox 1)
- NLRP6 (NLR family pyrin domain containing 6)
- NPR1 (natriuretic peptide receptor 1)
- NT5M (5',3'-nucleotidase, mitochondrial)
- NXPH1 (neurexophilin 1)
- PAX6 (paired box 6)
- PDE10A (phosphodiesterase 10A)
- PLOD1 (procollagen-lysine,2-oxoglutarate 5-dioxygenase 1)
- PPP1R12A (protein phosphatase 1 regulatory subunit 12A)
- PRNA
- PTCRA (pre T cell antigen receptor alpha)
- RB1 (RB transcriptional corepressor 1)
- REG1A (regenerating family member 1 alpha)
- REG3A (regenerating family member 3 alpha)
- RET (ret proto-oncogene)
- RFX6 (regulatory factor X6)
- RHOF (ras homolog family member F, filopodia associated)
- SCN1B (sodium voltage-gated channel beta subunit 1)
- SCN5A (sodium voltage-gated channel alpha subunit 5)
- SLC6A8 (solute carrier family 6 member 8)
- ST13 (ST13 Hsp70 interacting protein)
- ST8SIA2 (ST8 alpha-N-acetyl-neuraminide alpha-2,8-sialyltransferase 2)
- STC1 (stanniocalcin 1)
- SULT4A1 (sulfotransferase family 4A member 1)
- SYBU (syntabulin)
- TAGLN (transgelin)
- TIMP3 (TIMP metallopeptidase inhibitor 3)
- TIMP4 (TIMP metallopeptidase inhibitor 4)
- TSPO (translocator protein)
- TST (thiosulfate sulfurtransferase)
- WFS1 (wolframin ER transmembrane glycoprotein)
- XK (X-linked Kx blood group antigen, Kell and VPS13A binding protein)

Gene list: Synaptic vesicle protein transport vesicle
